Gene list: GOBP_1_PHOSPHATIDYL_1D_MYO_INOSITOL_4_5_BISPHOSPHATE_BIOSYNTHETIC_PROCESS
Species: Homo sapiens
Database: MSigDB 2026.2.Hs, GO biological process
Description: 1-phosphatidyl-1D-myo-inositol 4,5-bisphosphate biosynthetic process
Exact source: GO:1902635

Members (8):
PIP4K2B, PITPNM1, PIP4K2C, PITPNM2, PITPNC1, DGKH, PLCH2, PIP4K2A
